# LINC02374

Organism: Homo sapiens
Source: Enrichr library lncHUB lncRNA Co-Expression
Set type: genes whose expression correlates most with the named gene across public RNA-seq samples
Resource: https://amp.pharm.mssm.edu/lnchub/

Genes (100):
ACRV1, ACSBG2, ACTL7A, ACTL7B, ACTL9, ACTRT2, ANKRD7, BOD1L2, BOLA2, BOLA2-SMG1P6, BOLA2B, BPIFA3, C10orf62, C16orf78, C16orf82, CAPZA3, CATSPERZ, CCDC42, CCDC70, CETN1, CHRNE, CIMIP2A, CIMIP4, CMTM2, CYLC2,
DKKL1, DNLZ, ELOF1, FDX2, FIZ1, GADD45GIP1, GARIN3, GEMIN7, GK2, H1-7, HMGB4, HSPBP1, IQCF2, IQCF3, IRGC, KIF2B, LELP1, LENG1, LIN37, NOSIP, ODF1, OR1S2, OR2B2, OR8D2, P2RY11,
P3R3URF, PANO1, PDHA2, PGK2, PLAC8L1, PMFBP1, POLR2I, POM121L12, PPP3R2, PRM1, PRM2, PRM3, PRR30, PSMC1, PUSL1, RAD9A, RNF151, RNF25, ROMO1, RPL18, RPL28, RPL35, RPP21, RPS19, SCAND1,
SCP2D1, SCX, SNRPD2, SPC24, SPEM1, SPEM2, SUN5, SURF2, TEX38, TEX44, TEX51, TMEM160, TPD52L3, TRIR, TRMT1, TXNDC8, UBE2M, UBE2S, UBQLN3, UQCC3, VAX2, ZNF579, ZNF653, ZNRF4, ZPBP
